# increased anti-erythrocyte antigen antibody level

Organism: Mus musculus
Source: Mouse Genome Informatics, Mammalian Phenotype annotations of single-gene genotypes

elevated level of antibodies to erythrocyte antigen present in the sera

Genes whose perturbation gives this phenotype (3):
- Fas (Fas cell surface death receptor): Fas<lpr>/Fas<lpr> PMID:309911
- H2-Ab1 (histocompatibility 2, class II antigen A, beta 1): H2-Ab1<bm12>/H2-Ab1<bm12> PMID:8388689
- Lat (linker for activation of T cells): Lat<tm1.1Mal>/Lat<tm1.1Mal> PMID:16887989

Identifier: MP:0004797
Synonyms: increased anti-RBC antibody level
Parent terms: is a increased autoantibody level
